GO term: ascospore wall
Species: Aspergillus nidulans FGSC A4
Database: Gene Ontology annotations
Description: The specialized cell wall of the ascospore (spore), which is the product of meiotic division. Examples of this component are found in Fungi.
Identifier: GO:0005619
Parent terms: is a fungal-type cell wall; is a spore wall
Aspect: cellular component
Evidence codes: IBA biological aspect of ancestor

Genes annotated directly (2):
- ANIA_04248 (EI24 domain-containing protein): is active in, IBA
- ANIA_04636 (EI24 domain-containing protein): is active in, IBA
